# HCC1500

Organism: Homo sapiens
Source: Harmonizome dataset Klijn et al., Nat. Biotechnol., 2015 Cell Line Gene Expression Profiles
Set type: cell line
Association: gene-cell line associations by differential expression of gene across cell lines
Measurement: gene expression by RNA-seq

disease: primary ductal carcinoma (Cell Line Ontology, CLO_0003639)

High expression (1639):
NKAIN1 PIK3R1 BRF2 COX18 LOC728024 MAFG-AS1 RAB30 DCPH1 COMMD10 PRCP DNAAF19 MCCC2 GLUD2 ZCCHC17 PTPA LAMTOR1 XBP1 NAT1 AGGF1 SLC39A6 RMND1 TMBIM6 COQ4 KGD4 TMEM179B
PTP4A2 UPRT RNF11 CCNH MTERF2 TSPAN1 FBXO36 NAF1 FRS2 OSCP1 PEF1 TMEM9B PLPBP MLF1 SIAH1 ERLIN2 STARD10 ELAPOR1 PGGT1B SPOPL SEPHS2 REEP5 SEC14L2 RAB11FIP1 MEGF9
C18orf32 G6PC3 ARL9 FPGT RAB14 SRP19 BLOC1S3 DNPEP CETN3 BRK1 ELP2 WBP1 FBXO45 PIERCE1 BTF3 PRSS23 DNAAF8 UQCC4 CERS4 NHERF1 RBM3 RETREG3 GRSF1 PPP4C AIMP1
SOD1 GARNL3 TRIAP1 HDAC11 FSIP1 CHMP1A MAPT BNIPL NUDT12 DCAF10 LOC100506674 TMEM167A ABCC11 PPCS LOC100507577 DNALI1 PIGN EOLA1 M1AP ISCA1 TSN BLVRA MRPS7 SERTAD3 NAPA-AS1
NAPA CIAPIN1 IRX5 EXOSC3 NIFK CETN2 LRTOMT ARF3 GFM2 SNORA73A ETNK2 PIGX SH3BGR MRPL49 CDK7 PIGT TFAP2C RN7SK RBM18 HSD17B4 FAM174A COPS9 MGST3 CNFN MAGED2
SIAH2 FBXO25 KBTBD4 ZMYND11 IFT52 PAK1 PAGR1 AKR7A2 TMEM164 LOH12CR2 UQCR10 MISO1 YTHDF2 SLC30A5 SCAMP1 CCDC117 ZMAT2 COMMD7 CCDC74A TIMM10B P4HB REPS2 NRAV SMIM12 IFT46
TTC39A VPS4B TRUB2 DNASE2 COA3 UCK1 ZBTB6 EMC3 ATP6V1G1 AMZ2 MSRB2 GTF2H5 SGK3 C8orf44-SGK3 PAAF1 ANKRD17 VPS25 PDRG1 PRRT3 PLCD4 NUDT16L1 LIN7C RNU2-1 RNU2-2 MTHFD2L
SERP1 TMEM203 ATXN7L3B SCARNA10 SKP1 H2AJ COA4 RAB30-DT UBE2N VCF1 FAM120AOS CITED1 TCTN1 GPX4 COPS8 VMA12 CRABP2 MARVELD2 AP1G1 NR3C2 WWP1 RPP38 IL17RC C17orf58 SRP54
NDUFB5 SLC35D4 LARGE1 SDHAF2 CSNK1G3 NIPSNAP3A CCDC34 RAB6A ABITRAM TMEM59 INO80B-WBP1 RWDD2B RELCH NAT10 UBA6-DT BTF3L4 MACIR AMFR CTSF TTLL9 FEM1C NIFK-AS1 GPAT2 RAB18 SURF1
TP53TG1 ISOC1 DYNLT1 SLC39A11 C2orf15 GET3 COPZ1 CFAP20DC PEX11G STK16 ATP6V0B DNAJA2 TOR1B CENPBD1P TBCA MYL6 SRRM2-AS1 HSBP1 SLC25A10 MAGEF1 PCMT1 HARBI1 NDUFC2 PSENEN ZNF680
RUNDC1 PRRG4 CASTOR1 ENDOV C16orf46 STYX ZNF747 EOLA2 FAHD2CP TYW2 EDARADD GATA3 GLTP TMEM38B PRDX1 DNAJC22 ZBED5-AS1 SPEF1 TEAD2 TRIM36 GID8 FAHD1 RIBC1 RNF14 LOC100507599
ZNF443 HIPK3 DBNDD1 COA5 ZNF552 ATP5PD MIF4GD KCTD2 CCDC125 ACTL6A RPP38-DT ALDH9A1 TMEM64 ZNF140 PRORP ABCA12 SNN NDUFC2-KCTD14 GALNT6 SLAIN2 ARF1 MIPEPP3 DNAJC1 ACTR6 SNORD97
CDC14A PSMD10 EIF3IP1 PEX2 MED19 TOR1A ARL1 ETFBKMT SVIP TP53RK SLC27A4 DCTPP1 MTERF4 SVBP LSM3 DRG1 TMEM50B SH3BGRL DDB1 CYB5A NR2C2AP ADAM32 IQANK1 MYCBP ATP6AP1
GJA9-MYCBP POC5 NDUFAF6 PRRG2 ATP5F1C TSPAN13 MIR4723 ARPC3 TMEM263 TMED2 FAM177A1 TRAPPC13 POLR2G KIAA0319L PYCR3 TSPAN31 SLC25A51 GRB2 EPB41L5 TBC1D9 ZCCHC2 SYS1 ZDHHC24 PEBP1 MAN1B1-DT
CDIPT FBXL17 DOLK ZNF20 ANKRD42 KIAA0825 UQCC6 CDK5 ETFRF1 TINF2 ZNF396 COG7 BCL2 FKBP4 AKAP5 TRAFD1 NMRAL1 AKR1A1 ROM1 LDLRAD4 UTP15 AAR2 SNX24 TRAPPC6A PSMB1
SCYL2 URAHP SLC25A18 HNRNPF EAPP IER3IP1 ZNF703 LAMTOR2 GIN1 TAF9 LCA5L COX7C ZNF442 SLC26A11 DNAJC19 SRFBP1 UBC MRPL12 PRDX2 ARL14EP ALKBH3 SFXN5 PYCR1 SPR EFNA3
UBA6 NSF MINDY1 TMX2 CDCP2 RRN3 ZNF138 RMRP CCDC90B H3-3B TESK2 ARFIP2 MRPS30 UBL5 LAGE3 PSMA6 DRC4 CDKN1B SNX2 H2BC21 COPB2 SLC61A1 LURAP1L RHOT1 NUDT5
PPP1R2 ZNF271P SFXN2 LOC100507554 CHURC1 C1orf226 FZD4 COPRS MEAF6 APTX CCDC91 FYTTD1 ARPC4 ZNHIT3 PGBD2 SLC9A7 FMO5 SMIM7 H2BC8 SEC61A2 CCDC152 C2orf76 RPPH1 XTBD1 BCDIN3D-AS1
MAP3K13 TCEAL4 PPP6C PTGES3 INPP5J CRYZ UFC1 IMPACT DCAF6 KANSL2 PSKH1 NR4A2 GPATCH2 TXNL1 GYG1 C9orf78 ZNF688 MINDY3 EMID1 MTCH2 ZNF32 CMAS UBE2F IDNK TINCR
PATZ1 CFAP298 TMED7 COQ5 RRP7A NRIP1 COMMD3 SELENOP NDUFA8 SELENOM MARCKSL1 ARF5 BOLA2 ZMPSTE24 PRR19 MFN1 SERTAD1 BCDIN3D TXNL4B ZNF487 PTER RND1 IMMP1L PTPMT1 FGGY
COX6C ALG8 REEP6 CLNS1A SMUG1 KICS2 SCCPDH NCOA5 ABCB6 FADD HSPA14 SERHL POLR2C PEX19 G3BP2 SDSL FBXO3 ASB13 TMEM126A ZFYVE9 NMRK1 CRNDE NDUFAB1 DNAJA1 HDHD2
COA1 CNPPD1 ZNF799 ATP6V1E1 AGA CRNKL1 PAFAH1B3 SUCO CDC123 MSRB1 LOC145837 KDSR RNF139 NENF MOCS3 ARL16 SUB1 POMT1 GZF1 DCXR RNF121 GATC RAB12 JMJD4 SNORA73B
EIF4G2 YWHAB PDZK1 ZNF92 ASB7 HDAC1 FKBP3 EAF1 AAMDC DYNLRB1 GGPS1 MAPKAPK2 ZNF563 CCND1 ZNF691 RPL17-C18orf32 CD9 ATP6V0E1 TMCO1 DUSP2 ANKRD50 PEX11A SCP2 FTO-IT1 LINC00938
ERV3-1 ANAPC15 PHLPP1 PPP1R3D CCDC175 DDIAS ZER1 BANF1 DBI OCIAD1 HEMK2 ZNF652 FLYWCH2 ZNF701 CATSPERG CDC42SE1 ZNF410 COMMD3-BMI1 LOC100130093 HDIP1 GUCD1 ZNF625-ZNF20 RAB5B ROGDI DNAI7
LOC283335 ACER3 SLC25A3 TRPS1 JPT1 SLC25A14 DYNLT2B APIP STK4-DT PRKAG1 ZNG1E ABCF3 PARL MRPL13 ETNK1 FUNDC2 DENND1B ZNF627 FAM151B ING4 TRMT112 VTA1 IFT70A WDR41 FN3KRP
SNX11 TMEM116 ORMDL2 SUPT4H1 NCBP2AS2 LOC100652972 NADSYN1 PRADC1 TCTA TRAPPC3 TMEM229B CSRNP2 MDH1B H2BC18 MRPL58 LINC00235 EPB41L4A CREB3L4 PLEKHF2 CSTPP1 ZNF576 EIF2B5 ARPC4-TTLL3 THAP12 AMN1
ANO1 ZNF254 LINC01003 BMI1 ARHGEF26 FGD5-AS1 TTC3P1 HDHD3 IFT22 CUL3 PIGC SUMO2 CROT SNORA23 CST3 POLDIP2 DCAKD HSD17B10 PTCD2 DCK DIABLO NDUFB6 MORN3 MBLAC2 LOC100507291
RBBP9 GOLT1B CAB39L ASTN2 SDHAF1 ALDH3B2 ANAPC11 SNAPC2 ZNF561-AS1 RNF41 VPS29 RND2 KCTD6 NSA2 ZCRB1 ZDHHC1 ZNF407-AS1 USP46-DT WDR45B RMI1 GPS1 DNAJC14 AK8 RAB1B PRSS8
MIR3615 PRPF18 C8orf33 PIGQ CIMIP2B MDP1 MED21 COASY MAN1B1 LRRC46 DNAJC30 CACFD1 FPGT-TNNI3K RHPN1-AS1 ADSS2 PXMP4 PTRH1 OSER1 EFNA4 FECH SAXO2 PDZD11 FAM89B ASB8 PSEN2
HEBP2 KRT10-AS1 SNIP1 ATG12 ARL8B LOC100507316 SNRNP25 NAA20 RMND5B NPEPPS RAB36 TRAPPC2L ATP6V1H TMEM219 PYROXD1 DAZAP2 PPP1R2B ZBED8L PFDN5 LOC100505991 FBXO33 DCTN3 CNOT8 POMGNT1 HNRNPK
MPC2 CMYA5 SELENOT TEX9 DCAF11 ZNF823 DHTKD1 ERGIC2 LINC01144 RAB4B TM7SF3 NDUFA13 TAF7 AP3B1 UBTD2 CCDC92 WDR55 ANKRD16 FCHO2 HID1 MRPS14 NINJ1 POLE3 TLE5 GPER1
TBL1XR1 MT-TV C12orf57 SSBP2 H2AC17 PSMD5 HEBP1 DSTN SPOP NOMO3 PPP2R5A SRP9 RAB3D RAD17 CIAO3 RIOK2 CC2D2B MBOAT7 GDI2 ATP6V1B1 FBXO4 C9orf152 CREB3 MRPL47 ARL2BP
JTB GLE1 SUCLG1 DERL1 PDHX MIR1282 H2AC13 LOC124685 AQP11 ACBD5 OSTF1 RNU7-1 MRPS23 MREG ATG101 GSPT1 LYSMD3 STRBP LOC100507460 TMEM232 SLC11A1 LMAN1 VRK3 DCAF12 HDDC3
NAB2 LTO1 FAM234B VPS35 LINC01530 HAUS1 SDF2 ARMCX5 KCNE2 RNF185 TMEM185A RTL8B MRPL17 DYNLL1 COX6B1 PIK3R3 WDR73 COX8A SPATA17 AP3S1 SLC25A46 GSTZ1 GON7 LGALS8 SYNGR2
ST6GALNAC2 PREX1 NDUFA2 RAC3 LOC401052 NDUFA1 COMMD5 SYT12 LOC100130746 NECTIN2 DCUN1D1 ACADSB TIMM17A MRPS11 CFAP45 GLUL BOK ATMIN SLC2A1-DT MRPS33 TFB2M RABIF TBR1 BCAP31 LTAP1
DTWD2 TMEM134 TMEM183BP AP4M1 ACOX3 ZBTB33 GPN3 WDR53 ERGIC3 IQUB EMP2 LYPLA1 ZNF837 MIP PSME3IP1 RNR2 BST2 FBXW7 UVRAG LOC100272217 ZNF233 NTAQ1 XXYLT1 LOC100506354 GNPNAT1
RNF167 SURF4 FAAH SCAMP1-AS1 CLN3 SERAC1 PRR15L PPT1 HAGH STMN3 SMIM30 HNRNPH2 TMEM141 ADORA2A RETREG2 GSTM3 RNA28S5 ZNF107 H3C10 TXNDC16 ZNF44 RAB11FIP4 POLR2K CHMP2A TP53TG5
C2orf81 FIBP RSPH1 IPPK ZNF252P SYTL2 NDUFAF8 BOLA2B KLHL42 TPGS2 KLHDC2 ARFGEF3 MANEAL EIF3I C1orf56 TRIM32 TMEM254 BSDC1 NDUFS3 POLR3K NAA35 SESN3 ERCC4 PSMD12 LCMT1
UTP3 NXT1 ERI3 RNF141 DNAAF3 PIP4K2C LOC100287896 SUOX SERF2 UGCG TXNDC9 H2BC7 NDUFA10 RPS6KA5 ZNF16 ACOT1 GET1 CANT1 AP1M2 METTL6 PPME1 AK1 DOLPP1 ZNF213 VPS28
VPS4A NTPCR ABRACL H2BC5 WNT4 WDR31 VMO1 ARF6 PAXIP1-DT CDK20 ZNF564 KLHDC9 CCDC87 BPNT1 UTP23 ZXDA PPM1J GPT2 KIAA0040 CTPS2 RAP2C GREB1 NFIA ADGRB2 TOM1L1
TMEM205 FZD7 SLC2A8 CCT2 PRDX4 TEFM ZFYVE16 LINS1 NUBP2 CBR3-AS1 STARD7 COX5B EIF4A3 GRHPR CCDC97 APRT FAIM ZNF19 LYSMD1 EMG1 LRRIQ3 TMEM79 MRPS27 C8orf76 ZNF28
ATP6AP2 EFR3A JAGN1 SFT2D3 NARS2 IFT38 RAB11FIP3 UNC119 PMM2 BLVRB TCEAL1 DECR2 B4GALNT3 TMEM65 GPR160 ZNF595 RPL36AL MRPL54 ATP5F1B COPS5 SNORA71E LSG1 RAB40B VCP SLC25A1
SCARNA2 DHRS7B ALDH4A1 ZNF57 PITPNC1 CAPRIN1 BTD CHMP4A COQ7 POTEKP ZNF24 RTRAF STMP1 TEN1 NOS1AP FIS1 SH3GLB2 SCARNA16 MRPS9 TMEM165 MRTFB MORF4L2 GNRHR NBL1 CHMP5
ISOC2 DNAJB2 TRIM3 PPP1R26-AS1 RAB5C PET100 RAB25 CRELD1 DMAC2L CYC1 ZFTRAF1 EEIG2 MARK4 ZFYVE21 MEIG1 HINT2 SULT1A3 COXFA4 FBXW9 CYB561 ZNRF2 ECE2 SPRYD4 ARRB1 RTCB
ATP5PF LOC643770 SSR2 LDAF1 ENSA NUDT4B MICOS10-NBL1 RPL38 UBE2W INPP5K SELENBP1 APLN RNF7 ERMAP THAP6 SRSF9 CA12 MIR9-3HG ADPRS TRPC4AP BBOF1 TIMM23 AMMECR1L PPP2CA IFT43
SAMD15 ACMSD GLB1L SYS1-DBNDD2 IFT70B STX5 UQCRQ EEIG1 UBE2A DEXI OSGIN2 SAMTOR TMEM132A NBDY TMEM150C TBC1D10A AIF1L STRA13 UBE2I CENPBD2P MRPS35 AP1S1 TXNL4A PDCL3 LOC730257
CRCP ZNF596 MORN2 MOAP1 CSTF2T MRPL1 RIMKLA MIR3620 FXYD3 CNTD1 EIF1 RPL36A-HNRNPH2 PARS2 JKAMP EPHB3 MRPL53 DNAJB1 MRPL18 PHAF1 YRDC AACS ERVK3-1 TRIM62 SLC22A5 TMEM208
ZNF91 TMEM54 RTKN LLGL2 KLHDC1 ULK4 MAGIX RAPGEFL1 LONP2 THUMPD1 ZNF571 CMTR2 USP46 ATOX1 HPCA PRSS54 BLTP3B TSPOAP1-AS1 MLX PBX1 CZIB ZNF180 NECAP1 HOMER2 RFXANK
FEM1A TDRD7 CAND1 ILF3-DT ZHX1-C8orf76 SPIRE1 DMAC2 BRD3OS ELOVL1 LMAN2L LOC390937 ZNF14 UBQLN1 RAMAC RASL11B RNF2 VCF2 CRADD FANK1 ITPR2 ATP5F1A WDR83OS OSER1-DT PKIB ERI2
ATRAID ADORA2A-AS1 EMC2 COX4I1 C6orf120 ZNF669 SMIM19 PNPO RTBDN AIG1 SEMA3F RTF2 ANXA9 PPP1CC SEPTIN5 NME1 ARID3C ABI1 OXLD1 DNAJC24 NUBP1 SNED1 JMJD8 HIKESHI CFAP263
BCL2L11 TMBIM4 MARVELD3 YTHDC2 PGK1 NELFCD ARMC1 GRIN3A PARD6G-AS1 MOB1B RAB2A KLHL35 CDK4 CASC2 STUB1 CFAP157 COX16 NDUFS5 TMEM70 RAE1 CAMK2N2 H2BC6 RHOB MCRIP1 TIMM8B
CCNT2-AS1 LSM1 ZNF497 SENP2 DYM MMP25 ZNF623 APH1A BDH1 UBE2MP1 LINC00674 ZFP1 DLG3 CRYBB2P1 ZNF324 LPP-AS2 PSMD9 TM2D2 GOLGA7 SPATA2L ZNF675 THTPA LYRM1 KDM4B LRRC75B
ZNF681 ZNF774 LOC100505666 UBB AGTRAP IQCK FAM241A ZNF599 MLYCD TMT1A SLC27A5 CDH1 MIR4761 TPRKB CEP83-DT SLMO2-ATP5E TSFM AK9 FDXR ZNF263 ARMC7 ZHX1 CSTF1 PLEKHA5 ZNF664 ZNF664-FAM101A
ZNF764 SEC11C SLF1 PPP1R7 COMMD9 NEK10 ZNF689 FGFR1OP2 PIERCE2 NSMCE2 GDF9 UBE2R2 GABARAP GABARAPL2 HDHD5 TTC5 YBX2 NDUFB1 MIR4700 DNAJC27-AS1 TCEAL3 UQCR11 NLK SMIM11 DNAAF1
CILK1 TPD52L1 PSMC6 TTC23L NOL11 SSBP3 HS6ST1 PPP4R4 KCNJ13 FABP3 POLR2H SPACA9 PIGM OTUB1 PIGP APPBP2 H2BC20P ZNF251 UBE2D2 MRPL19 IGSF8 BAIAP2-DT ZNHIT2 WASHC5 LPCAT3
ATOSA CNDP2 C19orf73 SEPHS1 ELL3 ZNF674-AS1 DBNDD2 TFCP2L1 THUMPD3 ANAPC5 GATD3 HSD11B2 GNA13 MRPL44 CRSP8P POP4 SPTSSA HMGA1P8 ARHGEF37 ALAD BLOC1S1-RDH5 INTS5 ZNF765 ELP4 SNRPD3
GFOD2 GRINA MED29 PNPLA8 ATP6V0D1 PAQR4 ZNF672 MFSD6 ZNF304 SULT2B1 MTMR12 TSTD1 RNF103 TEKT4P2 ZBTB42 ALDH7A1 GOLPH3 TTC39C WDR83 TSEN34 SERF2-C15ORF63 TMEM268 SEPT5-GP1BB ICOSLG CDC42EP4
ATP5F1E CERT1 MOSPD3 UHMK1 ACP2 GINM1 KRAS SLC25A5 EPM2A OS9 AMZ1 GOSR1 NPHP1 OTUD6B-AS1 PIAS3 SPCS2P4 LOC100294341 BHLHE40 APMAP SYCP2 SEC22B DMAC1 EDF1 ARSG RRAGB
WEE1 ZCCHC10 LIN7B TMEM68 ARL17A ZNF2 SYNJ2BP-COX16 TCTN2 CYRIB ANKS1B SLC25A39 ZNF468 CFAP221 TOR2A NETO2 PDK2 PET117 PSMD8 YIPF1 CCDC24 BLOC1S1 NDUFV2 HPX CHCHD5 DHRS4-AS1
H2AC7 SUV39H2 NEBL EXOC3L1 DDX5 DHX40 ARMCX6 RN7SL1 ATG16L1 HECTD3 THAP8 FAM32A BFSP2 DRC9 SCYL3 TRIQK SCARB2 SH3BP5L CEBPA DNAJB6 YTHDF1 AKTIP ATP2C2 TIMM10 UCP2
FAM47E RBM4 CACNB3 CHKB-DT PDSS1 SRP72 RAG2 PIGO COMT HOMEZ TGFBR3 UBE2F-SCLY TOB1 SMYD5 PIN4 SNX6 LOC100507501 PEX3 TBK1 PRUNE1 KLHL28 RNASE4 C9orf163 KLHL25 SLC25A36
MRPL45P2 RTN3 RABEP1 CBY1 TKFC MARCHF2 ERMARD FOXO6 POLR2I TPD52 ENY2 LMAN2 C1orf53 LAPTM4B VMA22 ZNRD2-DT FOXK2 URM1 CSNK1A1 LINC01588 LYSET TMEM223 SF3B5 H4C3 VASH2
BUD23 ROCK1P1 PEX7 PTMA CIRBP PPFIA1 CAPN7 CBX8 SLC27A3 SPAG16 PARD6B RALGPS2 TSNAX ARRDC3-AS1 SAR1B ARL3 BBS10 FLAD1 PPM1D FCRLB PRPF38A SYBU LOC100507564 CHMP6 HAPSTR1
BORCS7 ELOVL5 LOC374443 AOX1 TXNIP HSPA2 ARSD NQO1 THAP5 ZNF670 STOM HSDL1 H4C8 PRR14L RLIG1 SELENOH CFDP1 ZNF213-AS1 YME1L1 RPP25L DEGS1 RBBP4 NKIRAS2 GDAP1 MRPL51
CIPC SWSAP1 JPT2 IST1 SPAG5-AS1 NUDT17 BCAS4 SNAP29 IFT54 TAF11 PGCKA1 TUBA1A FUNDC1 NABP2 EIF1AD HDGFL3 EPN3 ATXN1L TOPORS BCAS3 ADNP DPM1 C17orf107 EXD2 A1BG-AS1
DYRK1A TIMM17B STX17 CBX4 SIDT2 SDHC TMEM126B PDE4B TGIF2-RAB5IF SKP1P2 HSCB H3P6 SCUBE3
